Gene set: MP:0001326 retinal degeneration
Species: Mus musculus
Database: Enrichr library MGI Mammalian Phenotype 2017
Set type: genes associated with a phenotype

Genes (88):
- Adam9 (ADAM metallopeptidase domain 9)
- Agtpbp1 (ATP/GTP binding protein 1)
- Aifm1 (apoptosis-inducing factor, mitochondrion-associated 1)
- Aire (autoimmune regulator)
- Alkbh1 (alkB homolog 1, histone H2A dioxygenase)
- Ap1g1 (adaptor protein complex AP-1, gamma 1 subunit)
- Apoe (apolipoprotein E)
- Asic2 (acid-sensing ion channel 2)
- Atp1b2 (ATPase, Na+/K+ transporting, beta 2 polypeptide)
- Bbs1 (Bardet-Biedl syndrome 1)
- Bbs10 (Bardet-Biedl syndrome 10)
- Bbs2 (Bardet-Biedl syndrome 2)
- Bbs4 (Bardet-Biedl syndrome 4)
- Bbs7 (Bardet-Biedl syndrome 7)
- C1qtnf5 (C1q and tumor necrosis factor related protein 5)
- C2ORF71
- CCL13
- Ccr2 (C-C motif chemokine receptor 2)
- Cdhr1 (cadherin-related family member 1)
- Chsy1 (chondroitin sulfate synthase 1)
- Clcn2 (chloride channel, voltage-sensitive 2)
- Clcn3 (chloride channel, voltage-sensitive 3)
- Clcn7 (chloride channel, voltage-sensitive 7)
- Cln3 (CLN3 lysosomal/endosomal transmembrane protein, battenin)
- Cln6 (ceroid-lipofuscinosis, neuronal 6)
- Cln8 (CLN8 transmembrane ER and ERGIC protein)
- Crb1 (crumbs family member 1, photoreceptor morphogenesis associated)
- Cx3cr1 (C-X3-C motif chemokine receptor 1)
- Rho (rhodopsin)
- Ercc6 (excision repair cross-complementing rodent repair deficiency, complementation group 6)
- Fam161a (family with sequence similarity 161, member A)
- Fscn2 (fascin actin-bundling protein 2)
- Gnat1 (G protein subunit alpha transducin 1)
- Gngt1 (guanine nucleotide binding protein (G protein), gamma transducing activity polypeptide 1)
- Gnptab (N-acetylglucosamine-1-phosphate transferase, alpha and beta subunits)
- Gucy2d (guanylate cyclase 2d)
- Idh3a (isocitrate dehydrogenase 3 (NAD+) alpha)
- Lpcat1 (lysophosphatidylcholine acyltransferase 1)
- Lrp5 (low density lipoprotein receptor-related protein 5)
- Lztfl1 (leucine zipper transcription factor-like 1)
- Mcoln1 (mucolipin 1)
- Mertk (MER proto-oncogene tyrosine kinase)
- Mfsd2a (MFSD2 lysolipid transporter A, lysophospholipid)
- Mitf (melanogenesis associated transcription factor)
- Mkks (McKusick-Kaufman syndrome)
- Nphp1 (nephronophthisis 1 (juvenile) homolog (human))
- Nr2e1 (nuclear receptor subfamily 2, group E, member 1)
- Nr2e3 (nuclear receptor subfamily 2, group E, member 3)
- Oat (ornithine aminotransferase)
- Pank2 (pantothenate kinase 2)
- Pde6a (phosphodiesterase 6A, cGMP-specific, rod, alpha)
- Pde6b (phosphodiesterase 6B, cGMP, rod receptor, beta polypeptide)
- Pde6d (phosphodiesterase 6D, cGMP-specific, rod, delta)
- Pdgfb (platelet derived growth factor subunit B)
- Pin1 (peptidyl-prolyl cis/trans isomerase, NIMA-interacting 1)
- Pomgnt1 (protein O-linked mannose beta 1,2-N-acetylglucosaminyltransferase)
- Prom1 (prominin 1)
- Prpf3 (pre-mRNA processing factor 3)
- Prpf31 (pre-mRNA processing factor 31)
- Prpf8 (pre-mRNA processing factor 8)
- Prph2 (peripherin 2)
- Rlbp1 (retinaldehyde binding protein 1)
- Rock2 (Rho-associated coiled-coil containing protein kinase 2)
- Rom1 (rod outer segment membrane protein 1)
- Rorb (RAR-related orphan receptor beta)
- Rp1 (retinitis pigmentosa 1 (human))
- Rpe65 (retinal pigment epithelium 65)
- Rpgr (retinitis pigmentosa GTPase regulator)
- Rpgrip1 (retinitis pigmentosa GTPase regulator interacting protein 1)
- Rras2 (RAS oncogene related 2)
- Saxo6 (stabilizer of axonemal microtubules 6)
- Sdccag8 (serologically defined colon cancer antigen 8)
- Sema4a (sema domain, immunoglobulin domain (Ig), transmembrane domain (TM) and short cytoplasmic domain, (semaphorin) 4A)
- Slc1a3 (solute carrier family 1 (glial high affinity glutamate transporter), member 3)
- Slc24a1 (solute carrier family 24 (sodium/potassium/calcium exchanger), member 1)
- Slc6a6 (solute carrier family 6 (neurotransmitter transporter, taurine), member 6)
- Smoc1 (SPARC related modular calcium binding 1)
- Sparc (secreted acidic cysteine rich glycoprotein)
- THUMPD3-AS1
- Tmem218 (transmembrane protein 218)
- Ttc8 (tetratricopeptide repeat domain 8)
- Ttpa (tocopherol (alpha) transfer protein)
- Tulp1 (TUB like protein 1)
- Tyr (tyrosinase)
- Uchl3 (ubiquitin carboxyl-terminal esterase L3 (ubiquitin thiolesterase))
- Unc119 (unc-119 lipid binding chaperone)
- Ush1c (USH1 protein network component harmonin)
- Whrn (whirlin)
